Organism: Homo sapiens
Source: ChEA3 tissue library, osteoblast
Content: genes co-expressed with the factor in samples of this tissue

Co-expressed genes (300):
FAAP24, HIRIP3, MAP3K15, GNL1, ORC6, NFKBIB, UBALD2, ZNF90, CEACAM1, MYH16, CENPB, BAG1, CHAF1A, PLEKHN1, VSIG1, CCL5, GPS2, TSR2, TSR1, GNG4, SNX8, PSMD9, FAM74A4, CREB3L3, IK,
RND2, CEACAM22P, TLCD3B, TAF15, CCDC157, ASPHD1, ARHGAP45, DAND5, PLEKHA4, NDUFV3, C1orf115, MFSD2B, NSG1, PABIR3, RP11-566K19.12, BDH1, CRYBB2P1, ZNF707, AFMID, CA11, BCAS4, MYOZ3, FAM153A, MFAP1, SPC24,
MRPS5, GRAP2, RP11-347C12.3, CDK11B, CENPL, RPUSD4, NET1, MYT1L, SAP18, PALM3, GEMIN6, CHGB, AL354828.2, ETFB, H2BC26, WDR74, HRAS, ZSWIM9, PCDH11Y, GREB1, AC110926.4, DUX4L19, IGHVII-30-43, FDXR, PELP1,
GAMT, EIF4E1B, CYTH4, SPC25, CFAP92, SLC9A4, MORN3, WDR43, NECTIN4-AS1, NSRP1, PYHIN1, TCEANC2, CD33, DRAXIN, HLA-V, P2RX5-TAX1BP3, C22orf46P, CDHR4, PSMC3IP, RP11-814E24.1, STAP2, DNAAF1, ACKR2, TMEM145, ARHGAP11A,
DGCR6L, LAIR1, TAF3, ARL5C, CACNG8, CLVS1, XKR4, SPIRE2, MEFV, ZSCAN5A, HMCN2, HMGB1P5, RP11-216M21.1, C1orf210, DCX, ALDH1L1, RPS6KA5, RNFT2, GDF11, SIGLEC10, ZNF576, UTP11, MYL6B, PTPRT, POU2AF1,
SVOPL, RBM22P2, RP11-467J12.4, RHBG, TSLIG3C, MRPS24, UBXN1, METTL26, USHBP1, RP4-701O16.5, RPLP1, SLC5A5, SPATA21, NOTCH4, SNRNP35, TCEAL2, RP11-231P20.2, SLC34A1, CTB-134H23.3, ASRGL1, MZT2B, ARL6IP4, ARHGAP11B, CABP4, FXYD2,
INGX, RASSF3, RP11-483E23.2, FBL, HAP1, RP11-2I17.1, YWHAQP5, C19orf25, AC131263.1, AURKAIP1, PINLYP, ELOC, CTB-159G17.3, CYP4B1, HTR3E, RP11-492D6.3, PADI4, MTFMT, BCL2L2, AC007347.1, FBXW4, ACBD7, SERTAD1, PDE6G, PDCD6IPP2,
PTAFR, CIMIP5, MGC2752, PRSS27, ZNF101, AK7, GUCY2EP, LDHBP1, MAST1, CCR4, ADGRV1, AC010970.2, AKR1D1, CENPI, ADIPOQ, FBXO48, ELAVL4, CFAP251, ANKRD62, RPLP0, COX6B2, ESF1, C15orf40, CMSS1, ZNF354B,
OR1X1P, SCN2B, RTBDN, ORC4, ROPN1B, DHODH, RRP8, CACNA1F, AC011380.8, BTNL9, RPL12, LYRM4, TMEM105, MIF, CTD-3088G3.8, RRAD, C19orf48P, SSX2B, ANP32B, STUM, MROH7, SPRYD4, ZNF835, BORCS8, PRRG4,
UPF3B, CCDC34, EDF1, CIAO2A, BNIP3P28, RPL13A, SAG, PAAF1, MEA1, HNRNPA1P40, CCDC13, ANAPC15, RP11-153M7.3, IFT54, GSG1L, RIMS2, ISY1, ISG20, LGALS9C, AC073065.3, STARD10, RP11-849H4.2, HBG2, DRC8, GXYLT1,
NDRG2, APRT, BAD, GPR82, SLC16A10, LCK, NUDT16, SLC37A2, TMIGD2, VWA5B1, APOBEC3A, EMC9, APOBEC3G, BNIP3P37, C6orf141, PRB1, KCNJ5, SLC11A1, RP11-809N15.3, RPS6P20, DOHH, LCN8, STRA13, CFAP74, CLEC17A,
AGMAT, PERM1, SCNM1, RBM47, RASGRP3, XKR9, POLR2J4, ATP5F1D, MOGAT3, AC012314.1, AC012314.2, AC012314.3, AC012314.4, AC012314.5, AC012314.6, DPM2, SPACA6, HAMP, ZAN, ITGAL, CMB9-22P13.1, CA14, CSF2RA, TCF23, TAF7L

Transcription factor: MAFF (MAF bZIP transcription factor F)
